Gene set: PHKA1
Species: Homo sapiens
Database: Harmonizome dataset Pathway Commons Protein-Protein Interactions
Description: phosphorylase kinase, alpha 1 (muscle). Phosphorylase kinase is a polymer of 16 subunits, four each of alpha, beta, gamma and delta. The alpha subunit includes the skeletal muscle and hepatic isoforms, and the skeletal muscle isoform is encoded by this gene. The beta subunit is the same in both the muscle and hepatic isoforms, and encoded by one gene. The gamma subunit also includes the skeletal muscle and hepatic isoforms, which are encoded by two different genes. The delta subunit is a calmodulin and can be encoded by three different genes. The gamma subunits contain the active site of the enzyme, whereas the alpha and beta subunits have regulatory functions controlled by phosphorylation. The delta subunit mediates the dependence of the enzyme on calcium concentration. Mutations in this gene cause glycogen storage disease type 9D, also known as X-linked muscle glycogenosis. Alternatively spliced transcript variants encoding different isoforms have been identified in this gene. A pseudogene has been found on chromosome 1.[provided by RefSeq, Feb 2010] (NCBI Entrez Gene Database, 5255)
Link: http://www.ncbi.nlm.nih.gov/gene/5255
Set type: interacting protein
Association: protein-protein associations from low-throughput or high-throughput protein-protein interaction data
Measurement: association by data aggregation

Genes (30):
ACACA, ATAD3A, ATAD3C, BZW2, CDKN1A, CEP57, COXFA4, DRG1, FASN, GCN1, NPEPPS, PHKA2, PHKG2, PRKACA, PRKACB, PRKACG, PRKDC, PYGB, PYGL, PYGM, SCO2, SGTA, STUB1, TNPO1, TUBGCP2,
UBC, VAC14, VDAC2, YME1L1, ZC3H15
